Organism: Danio rerio
Source: FishEnrichr library KEGG 2019
Set type: genes taking part in a curated pathway

Genes (37):
- comta (catechol-O-methyltransferase a)
- comtb (catechol-O-methyltransferase b)
- cyp11a1.1 (cytochrome P450 family 11 subfamily A member 1, tandem duplicate 1)
- cyp11a1.2 (cytochrome P450 family 11 subfamily A member 1, tandem duplicate 2)
- cyp11c1 (cytochrome P450, family 11, subfamily C, polypeptide 1)
- cyp17a1 (cytochrome P450 family 17 subfamily A member 1)
- cyp19a1a (cytochrome P450 family 19 subfamily A member 1a)
- cyp19a1b (cytochrome P450 family 19 subfamily A member 1b)
- cyp1a (cytochrome P450, family 1, subfamily A)
- cyp1b1 (cytochrome P450 family 1 subfamily B member 1)
- cyp21a2 (cytochrome P450 family 21 subfamily A member 2)
- cyp3a65 (cytochrome P450, family 3, subfamily A, polypeptide 65)
- cyp7a1 (cytochrome P450 family 7 subfamily A member 1)
- cyp7b1 (cytochrome P450 family 7 subfamily B member 1)
- dhrs11a (dehydrogenase/reductase 11a)
- hsd11b1lb (hydroxysteroid 11-beta dehydrogenase 1 like b)
- hsd11b2 (hydroxysteroid 11-beta dehydrogenase 2)
- hsd17b1 (hydroxysteroid 17-beta dehydrogenase 1)
- hsd17b12a (hydroxysteroid 17-beta dehydrogenase 12a)
- hsd17b12b (hydroxysteroid 17-beta dehydrogenase 12b)
- hsd17b2 (hydroxysteroid 17-beta dehydrogenase 2)
- hsd17b3 (hydroxysteroid 17-beta dehydrogenase 3)
- hsd17b7 (hydroxysteroid 17-beta dehydrogenase 7)
- hsd17b8 (hydroxysteroid 17-beta dehydrogenase 8)
- hsd3b1 (hydroxy-delta-5-steroid dehydrogenase, 3 beta- and steroid delta-isomerase 1)
- hsd3b2 (hydroxy-delta-5-steroid dehydrogenase, 3 beta- and steroid delta-isomerase 2)
- srd5a1 (steroid-5-alpha-reductase, alpha polypeptide 1 (3-oxo-5 alpha-steroid delta 4-dehydrogenase alpha 1))
- srd5a2a (steroid-5-alpha-reductase, alpha polypeptide 2a)
- srd5a2b (steroid-5-alpha-reductase, alpha polypeptide 2b)
- srd5a3 (steroid 5 alpha-reductase 3)
- sts (steroid sulfatase (microsomal), isozyme S)
- sult2st3 (sulfotransferase family 2, cytosolic sulfotransferase 3)
- ugt1a1 (UDP glucuronosyltransferase 1 family, polypeptide A1)
- ugt1ab (UDP glucuronosyltransferase 1 family a, b)
- ugt2a1 (UDP glucuronosyltransferase 2 family, polypeptide A1)
- ugt2a2 (UDP glucuronosyltransferase 2 family, polypeptide A2)
- ugt5g1 (UDP glucuronosyltransferase 5 family, polypeptide G1)

Gene set: Steroid hormone biosynthesis
